reducing
Homo sapiens, Harmonizome dataset GeneRIF Biological Term Annotations

Set type: biological term
Association: gene-biological term associations from literature-supported statements describing functions of genes
Measurement: association by literature curation

Genes (572):
HLA-A, MST1, MMP13, SGK1, UNC5B, SERPINB5, CCND1, DEFB103B, MIR99B, PTPN1, NPC2, MAT2A, CTNNB1, MDM2, RHOA, RAB5A, RCC1, BCHE, HDAC3, TLR3, TAC1, H4C16, DEFB1, FAAH, OXR1,
CLU, PNPLA3, YWHAB, TARDBP, ADIPOR2, CFLAR, PPARA, GAS6, PDE3A, THOC1, BUB1, KIR2DS2, KCNMA1, HTT, CCN2, SLC25A27, IL24, CSNK1A1, LPL, RAN, VTN, YWHAZ, PPARGC1A, HDAC1, HSD17B1,
CSF2, IFNL3, IL37, CXCL8, EIF4EBP1, COL1A2, GSTP1, RBM10, FGF23, LCN2, ERCC3, SUB1, GLO1, PAWR, WWOX, PDCD4, HP, TMBIM1, DUSP1, IKBKB, TERT, CXCL12, RNF19A, TGFBR3, BTG2,
MIR98, HLA-B, MARCKS, CTSB, PPP1CA, IGF1R, COMMD7, MMP1, MTDH, THBS1, PARK7, CDKN2A, PIK3R1, SCN5A, CDKN1A, POLD1, RLN1, UGT1A1, APP, ABCB1, TNFSF10, ADORA2A, PICK1, HSPB1, MELK,
RER1, ICAM1, LCAT, TGFA, PHLDA2, ADAM10, PTPN3, IGF1, NLRP1, SIRT1, TNS1, TXNIP, LIPG, MAPT, ATP5F1B, ABCG2, ITGA2, CAT, AGTR1, ABCC8, FOXM1, COMMD1, HBB, LILRB2, NR4A1,
PLA2G7, FOXJ1, CCL2, ACE2, NF2, GPR32, TOX4, DICER1, ZFPM1, PTEN, CYP2D6, PIEZO1, NFU1, ITGB1, GFPT1, KCNN4, MIR194-2, HIF1A, EIF3A, ITGB3, HSPA1A, APOA5, MAPK3, ADIPOQ, APOE,
VEGFA, TP53, MIR7-1, E2F4, PRDX5, S100A9, NME1, TBX3, XRCC1, PRKAB1, ARRB2, CCNE1, CHRNE, C1QBP, MTARC2, APOB, HTR1A, ACTB, NCOA3, TWIST1, AR, F3, RAB11A, BRAF, TBXA2R,
EGF, PIK3CA, CACNA1E, ISG15, HDAC2, CD36, GRM1, RASSF1, CRP, TIMP2, KCNE1, P2RX3, CDK2, SCNN1G, MSLN, TFF1, KCNJ11, RCHY1, MIR16-1, MYO15A, SOD2, FGFR2, PTGER2, NDN, DDX39A,
KCNJ1, RBL2, USP9X, BDNF, CASP8, DRD4, PRKCA, BIRC5, JUN, ITGAV, ATG2B, NEDD4, AKT1, MYL12B, F11, LEF1, FHL1, KRAS, NET1, ICMT, APCS, HRAS, CYB5B, GPX1, ARF6,
GPR35, PLIN1, TGFB2, ERBB2, SELENOH, TNNC1, TOR1A, BAK1, PROS1, ANXA1, CYP2C9, POLR1H, CD33, INS, MIR141, CALR, KLK3, MIR127, TMBIM6, APOBEC3G, PTHLH, PTX3, FOXG1, WNK4, MTOR,
NR1H2, MMP2, MTARC1, ANGPT2, TEK, TICAM1, BARD1, STAMBPL1, RBP4, MMP9, ADRB3, FABP1, MIR16-2, PRKAA1, UGT2B15, IFNG, SAMHD1, ATP2A2, TIMP1, MIR205, FN1, MIR130A, PRDX6, BCR, BACE1,
FABP2, PTPRA, CETP, PAK2, TNFSF15, ALB, LILRB1, SCYL2, HIRA, CXCL5, PNKP, AVPR2, CYP1B1, IL4, ADM, HLA-G, ADIPOR1, HNF4A, PROM1, PTK2, F2, MCL1, S100A4, HIPK3, MYH9,
VCAM1, STAT1, FOSL2, TPT1, BCL10, PPARG, NCOA4, PTPN6, KLF10, GPX4, CDKN1B, IL10, PTGS2, VCAN, SFN, MIR214, TLR9, HLA-C, HPSE, KLRK1, CTTN, ADA, RAF1, APOBEC3F, XDH,
DDX39B, MIR125A, STAR, MAPK14, EIF3E, BAX, CD63, NAMPT, PIAS1, TNFSF11, DEFA1, CFL1, NR1I2, PRKCE, NFKB1, JAK2, GCNT1, MTR, CDC42, CLCA1, KLF2, TNC, CTAG2, NEWENTRY, NPPB,
CD1C, CCNB1, GCSAM, GP6, CYP2C19, MIR155, CPN1, KCNQ1, UCP3, SMAD3, SRC, POLR2A, TGFB1, ANGPT1, SHH, EDN1, MUSK, PON1, CDH1, APOA1, FOXP3, SCN8A, MTHFR, UGDH, INSR,
BSG, MIR21, SCNN1D, FAS, TRIM21, HSPA5, MME, LIF, CREB1, BRCA2, MIRLET7A1, MIR203A, KDR, HBM, BCL2L1, HAMP, OGA, IL13, MC1R, CASP9, EGFR, PSEN1, EPAS1, MIR215, FOXO3,
IL2, RETN, SHBG, CLIC1, TXN, MBTPS1, MIR135B, SNAI2, PRLR, TNF, UNG, CLASP2, POU4F1, GTF2H4, MICA, SLC9A8, YBX1, ABCC2, PLG, ALOX15, SERPINA4, CDK1, ATM, SMN2, IL12A,
PCK1, UBQLN1, CDH2, EPO, CD1D, TFPI, FADS2, KIF5B, MMP14, ABCC10, INPP5D, CHEK1, PIK3R2, EZH2, KAT5, SERPINC1, GATA1, STAT3, HES1, CD209, PGF, TGFB3, APOC1, SENP1, KLF5,
CPB2, MAP4K1, ARHGDIB, BMI1, CTSS, CAST, KCTD8, NOS3, GPR37, KCNQ4, ELANE, LSAMP, SCNN1B, LDLR, TIMP3, PCSK9, CHCHD4, AGER, MMP8, TLR5, DMPK, NPC1, PANX1, CYP8B1, NPHS1,
ACE, MAPK7, MIR328, UCP2, PSEN2, MEN1, CD55, CDX2, CASP3, GABRG2, IFNB1, MAPK1, CITED2, HSPA8, CAV1, NOS1, OAZ1, MAP2K1, POMC, XIAP, GFER, DLL4, MIR194-1, KCNQ2, HSPBP1,
CBS, PTRH2, NGFR, PRL, SFRP4, BCL2, POLR2B, SNAI1, CXCR4, PTGDR2, EFHC1, HK2, APOC3, IGF2, IL1B, MIR153-2, IFNAR1, CYBB, IL6, ZAP70, TTK, GRN, CYB5R3, CFTR, SIN3A,
SKP2, CRK, CLASP1, SOX5, HTRA1, TK1, BMP6, CD40LG, HGF, HK3, ISG20, CRHR2, FLT1, TMEM59, SIGLEC9, SNCA, KCNA3, MIR153-1, RCOR1, IL21, CASP1, P2RX1, DCN, IAPP, NR1H3,
DLC1, CLDN11, BRCA1, MDM4, HMGB1, ADORA1, MIR192, ESR2, USP30, ENHO, LETM1, SLC6A3, MAPK8, PTPA, CA9, IL6ST, PRMT7, MMP3, CCK, ERCC1, CBL, APOA2
